# (5Z)-7-Oxozeaenol

Organism: Homo sapiens
Source: Probes & Drugs

Targets (10):
- NR2C2 (nuclear receptor subfamily 2 group C member 2): biochemical pActivity 8.05
- MAPK1 (mitogen-activated protein kinase 1): covalent; biochemical pActivity 5.17
- RELA (RELA proto-oncogene, NF-kB subunit): cellular pActivity 6.6
- MAP2K7 (mitogen-activated protein kinase kinase 7): covalent; biochemical pActivity 5.89
- PLAA (phospholipase A2 activating protein): covalent; biochemical pActivity 7.96
- MAP2K1 (mitogen-activated protein kinase kinase 1): covalent; biochemical pActivity 7.82
- TAB1 (TGF-beta activated kinase 1 (MAP3K7) binding protein 1): biochemical pActivity 8.05
- BMP2K (BMP2 inducible kinase): biochemical pActivity 8.42
- MAP3K7 (mitogen-activated protein kinase kinase kinase 7): inhibitor; covalent; biochemical pActivity 7.28; cellular pActivity 8.09
- MAP2K4 (mitogen-activated protein kinase kinase 4): biochemical pActivity 5.33
